Organism: Homo sapiens
Source: ChEA3 tissue library, urinary
Content: genes co-expressed with the factor in samples of this tissue

Co-expressed genes (300):
KMT2D, ANKMY1, RREB1, DIDO1, PTPRS, JMJD7-PLA2G4B, SLC35E2A, TMEM63A, TRAPPC12, FOXK1, TRAK1, PPARGC1B, ARFGEF3, ARID1B, PIGG, VPS13D, PLEKHM1P1, SCGB2B3P, DDI2, ZNF552, WASH5P, MAVS, ARHGEF11, RAI1, MADD,
FER1L4, OSBPL2, SARM1, DNM2, MAU2, TYRO3P, PIK3C2B, SIDT1, SPICE1, SMG1, PHF8, EP400, LCOR, ELK4, MARK2P8, UBN2, TNK2, TRRAP, PLEKHH3, ZZEF1, SP1, ZNF440, ACP6, UVSSA, TRAPPC9,
WDR27, LMTK2, ZBTB40, RNF169, GOLGA3, PATJ, SMG1P1, TTLL3, FARP2, PSMD10P1, SYDE2, MROH1, ENGASE, UBAP1L, GAPDHP61, PLEKHA7, ZBTB37, RETREG3, CDC42EP3P1, ARHGAP27, CYP4F12, AGO4, CFAP44, KANSL1, TUBGCP6,
CHAD, USF3, PRR12, EPPK1, SMAD6, SAMD12, USP31, LAMA5, TMEM184A, CICP14, MLLT6, TET3, RGL4, ZNF783, TNRC18, IKZF2, GDAP2, NRBF2P5, UBR4, SLX4IP, ZNF321P, FOXQ1, CRIPTOP5, ZNF846, SMG1P3,
GS1-124K5.2, RP1-315G1.1, SPATA31G1, GAK, ZNF66, PLEKHH1, MORN1, ACOXL, DDX18P5, HS6ST3, KMT2C, SLC35E2B, FBXO41, TRERF1, ZNF587B, CCSER1, POU5F1P4, SLC25A39P1, GAPDHP42, PGAP1, TAF1D, ZSCAN29, LIMD1, ADNP, ZKSCAN1,
WDR74, ZBTB12BP, CCDC120, STIMATE-MUSTN1, SRP72P2, SMG1P4, RP11-114M5.1, SOCS7, INAVA, SRRM2, TRMT2B, NF1, LRP5L, TBX3, INPP4A, ZNF862, BLTP1, AC026248.1, BMP3, FGFR3, SH3GL1P1, GS1-165B14.2, SZT2, KLHL29, ZBED6,
PLCD3, RP11-188C12.2, SHROOM1, LRBA, KMT2B, ZFYVE26, SETD1B, NPIPB4, RP11-124L9.1, ARHGEF10L, TANC2, ZNF652, GSDMB, RPL32P3, CASZ1, PHYKPL, SLC16A8, DCDC2B, RALGAPA2, DIP2C-AS1, ZNF592, MCF2L, NKTR, NBEAL2, OMG,
ASH1L, ST3GAL5, RP11-295B17.6, AAK1, MAPK8IP3, ESRP2, POLM, SACK1F, RP11-556O9.4, RP11-98J23.1, AC026348.1, TMPPE, RP11-958N24.1, ZNF808, MOB3C, TRMT44, SGPL1, ZNF638, FAM53B, SPG11, TMC6, TNFAIP2, TNRC18P1, RP11-631M21.7, RNF207,
PGS1, IKBKB, ZNF619, NISCH, NHSL3, DNHD1, ALOX12P2, RPL37P1, ZNF736, HTT, EVPL, RP5-1049G16.4, TATDN2P2, RTEL1P1, RNF113B, ZNF439, RP5-979D14.1, CDC42BPG, AHSA2P, TMC7, RP11-11M20.2, KRR1P1, NKPD1, DHRS2, PPFIBP2,
ADAD1P2, FOXA1, PTK6, PPIP5K1, MARCKSL1P1, MZF1, ABT1P1, ZNF551, TRPM4, POLR2J2, AC002543.2, EP300, OR7A19P, AP000769.1, CTD-2192J16.20, DTX4, KDM4B, PGAM1P11, IGF1R, TRIM11, PPM1L, PSD4, GRHL2, OTUD7B, AP1G2,
COX6CP18, RP11-8L18.3, RBM12B, AC006461.2, ATP8B1, TRIM66, DENND2D, ACOX3, ADGB, BICDL2, MSI2, ERBB3, RP11-12J10.3, RABGAP1L, ALMS1, CUL9, PCDHGB8P, IGHMBP2, ZNF587, PROM2, ZC3H11A, DGKH, THADA, FAM186B, SPDYE16,
ZNF354B, INTS6, XKR6, MAP3K5, RP11-995C19.2, PPP1R15B, ETV3, ACTR3C, ZNF320, FRY, STK35, NADSYN1, PCED1CP, SEC16A, ZNF507, PHLPP1, RP11-974F13.5, HECA, IPO5P1, TBC1D3L, SDHAP2, ZNF460, NDUFS5P1, CYP4Z2P, RP11-823P9.3

Transcription factor: ZXDC (ZXD family zinc finger C)
